Organism: Mus musculus
Source: miEAA, GO Annotations indirect mature

microRNAs (4):
- mmu-miR-425-5p
- mmu-miR-26a-5p
- mmu-miR-758-3p
- mmu-miR-340-5p

microRNA set: maintenance of postsynaptic density structure (GO:0099562)
